Organism: Homo sapiens
Source: ChEA3 tissue library, colon
Content: genes co-expressed with the factor in samples of this tissue

Co-expressed genes (300):
FOXF1 TRPA1 HGF ACKR3 ECM1 PRR16 THY1 NNMT SERPINH1 CYGB CSF1 CAVIN3 TMEM119 C1R RIPOR3 CTSK GGT5 MRC2 GLT8D2 OR7E47P CD248 IL15RA PDGFRB KCNH1 SAMD11
PTGER1 CCN4 LOXL1 PODN SPON2 C1QTNF5 TBX2 OLFML1 LOXL2 BDKRB1 MXRA8 PLPP3 TMEM176A PMP22 IFFO1 COL1A1 PCOLCE MAGEH1 F3 PAMR1 CCL2 SDC2 HIC1 PLAU FCER1G
GPR176 MMP2 NETO1 P3H2 PCDH18 PITX1 LCE2C PLAT FAM20C LCE2A CMKLR1 PML COL1A2 TMEM176B PTGER2 IGFBP7 P2RY6 LCE2B CD40 ZNF469 TM9SF1 HS3ST3B1 CEBPB RECK WNT5A
TPST2 PLPP4 SRPRA FIBIN ADAMTS1 DLL4 SSR3 COL7A1 TMEM26 VASN FOXL1 RFTN1 TSPAN4 NSG1 ARSI TMEM158 PTGS1 CPZ FSTL1 SPARC CAPZB TICAM2 CNRIP1 WNT5B SERPING1
LHFPL6 OLFML3 EFEMP2 COL5A1 SELENOM ADAMTS12 LRRC15 RRAS HS3ST3A1 LYPD1 IGDCC4 PDCD1LG2 ICAM1 EBI3 CTSC LBH COL6A1 COL23A1 IGKV1-39 TNFRSF4 ITGA8 P2RY10 CSGALNACT2 CXCR3 TCEAL9
WFDC1 BPGM NKX2-3 COL5A2 EMP3 TSHZ3 EMILIN1 IL3RA MMP14 TYROBP GNG10 CLEC1A CLEC11A EXOC3L2 MEI1 CBLN2 COMMD5 B3GNT9 UCN2 EVC SLC14A1 COL16A1 RAMP2 TCF21 C1QTNF1
IKBIP FSTL3 MFGE8 BATF KRTAP1-5 MYOZ1 IGKV3-11 CXCL10 CERCAM ABI3 COL12A1 BACC1 SGCE IGKV3D-15 LAG3 TXNDC15 KRTCAP2 LAMTOR1 CYP7B1 ANTXR1 SIL1 RTL3 KRTAP17-1 PLD3 PTN
COL6A3 ELL CD274 SPOCD1 BHLHE22 RBM42 PDLIM4 TXNDC11 COLEC10 ANGPT1 CYTIP CDK2AP2 TMEM11 ADAMTS19 EHD1 ADAMTS5 HAPLN3 MMP19 NRSN2 C1QC VAT1L HBBP1 MEF2D DPAGT1 MOXD1
RP11-61L23.2 SYDE1 SNAI2 PHF11 EVA1A CIAPIN1 RABAC1 KCNA3 MS4A4A TFE3 DENND2B KRT34 IFITM3 IGKV3-20 IGKV2D-28 SLC38A12 TMEM131L CLEC3B CD200 PSG5 IGKV4-1 PIP4P2 CTHRC1 LTA BATF3
DAD1 IGKV2D-30 GPC6 LGALS1 LCE4A IFIH1 CTLA4 HCFC1R1 STAMBPL1 PALM2AKAP2 SYVN1 SH3RF3 TCIRG1 CMTM3 ABHD8 TP53I11 TMEM204 C1orf198 ESPNL DAPK3 HGH1 STX5 ALPK2 SAMD14 IGHV1-46
ADAMTS2 IGLV1-40 IFITM1 HSPA12B PLSCR1 ARID5A IGLV3-21 TSPO SEC31A IGKV2-24 RP11-599B13.6 AUP1 ACKR1 ADORA1 SERPINB8 ANGPTL2 SPIN2B VAMP5 FAM167A FLYWCH2 BRK1 TNFRSF1A IGHV4-28 COMMD3-BMI1 UFM1
FOXP3 RTN4 LACTB ATP6V1G1 C19orf53 SRD5A3 ZNF580 CDK9 LOC102723475 RP11-404P21.8 CXCL16 PRDX4 ZNF691 POGLUT2 PFN1 CHN1 STMN1P2 TAPBP MEOX1 PTPN7 IGFLR1 FKBP11 SYPL2 MRGPRF RP5-862P8.3

Transcription factor: MSC (musculin)
